Organism: Bos taurus
Source: Gene Ontology annotations
Aspect: cellular component
Evidence codes: IEA electronic annotation

Genes annotated directly (3):
- CD28 (CD28 molecule): part of, IEA
- CD80 (CD80 molecule): part of, IEA
- CTLA4 (cytotoxic T-lymphocyte associated protein 4): part of, IEA

Further genes annotated to more specific terms (35):
- ITGB4 (integrin subunit beta 4)
- ITGA6 (integrin subunit alpha 6)
- ITGB1 (integrin subunit beta 1)
- ITGA5 (integrin subunit alpha 5)
- ITGA8 (integrin subunit alpha 8)
- ITGA1 (integrin subunit alpha 1)
- ITGA2 (integrin subunit alpha 2)
- ITGAV (integrin subunit alpha V)
- ITGBL1 (integrin subunit beta like 1)
- ITGAL (integrin subunit alpha L)
- PLAU (plasminogen activator, urokinase)
- ITGB5 (integrin subunit beta 5)
- PLAUR (plasminogen activator, urokinase receptor)
- ITGB8 (integrin subunit beta 8)
- MMRN1 (multimerin 1)
- COL27A1 (collagen type XXVII alpha 1 chain)
- TNR (tenascin R)
- EMILIN2 (elastin microfibril interfacer 2)
- EMILIN1 (elastin microfibril interfacer 1)
- ITGA2B (integrin subunit alpha 2b)
- ITGAD (integrin subunit alpha D)
- GLIPR1L1 (GLIPR1 like 1)
- ITGB3 (integrin subunit beta 3)
- ITGA7 (integrin subunit alpha 7)
- ITGB6 (integrin subunit beta 6)
- ITGB7 (integrin subunit beta 7)
- ITGA9 (integrin subunit alpha 9)
- ITGB2 (integrin subunit beta 2)
- ITGAE (integrin subunit alpha E)
- ITGA4 (integrin subunit alpha 4)
- ITGA10 (integrin subunit alpha 10)
- LOC101904063 (integrin alpha-X)
- ITGA11 (integrin subunit alpha 11)
- ITGA3 (integrin subunit alpha 3)
- ITGAM (integrin subunit alpha M)

GO term: protein complex involved in cell adhesion
Any protein complex that is capable of carrying out some part of the process of cell adhesion to the cell matrix or to another cell.
Identifier: GO:0098636
Parent terms: is a protein-containing complex
Child terms with annotated genes: integrin complex (28); protein complex involved in cell-cell adhesion (1); protein complex involved in cell-matrix adhesion (7)
